Organism: Rattus norvegicus
Source: Gene Ontology annotations
Aspect: biological process
Evidence codes: IEA electronic annotation

Genes annotated directly (3):
- Ctu2 (cytosolic thiouridylase subunit 2): involved in, IEA
- Urm1 (ubiquitin related modifier 1): involved in, IEA
- Ctu1 (cytosolic thiouridylase subunit 1): involved in, IEA

GO term: protein urmylation
Covalent attachment of the ubiquitin-like protein URM1 to another protein.
Identifier: GO:0032447
Parent terms: is a protein modification by small protein conjugation
